# EMC2

Organism: Homo sapiens
Source: miEAA, NPInter mature

microRNAs (23):
- hsa-miR-129-5p
- hsa-miR-130a-3p
- hsa-miR-140-3p
- hsa-miR-144-3p
- hsa-miR-154-3p
- hsa-miR-181b-3p
- hsa-miR-186-3p
- hsa-miR-190a-5p
- hsa-miR-190b-5p
- hsa-miR-216a-3p
- hsa-miR-22-3p
- hsa-miR-25-3p
- hsa-miR-299-3p
- hsa-miR-3167
- hsa-miR-323a-3p
- hsa-miR-340-5p
- hsa-miR-382-5p
- hsa-miR-410-3p
- hsa-miR-4262
- hsa-miR-488-3p
- hsa-miR-493-5p
- hsa-miR-758-3p
- hsa-miR-876-5p
